nitrofurantoin
Homo sapiens, DSigDB

Evidence: approved drug, ChEMBL activity

Targets (8):
- USP1 (ubiquitin specific peptidase 1): Potency 50118.7 nM
- CYP2D6 (cytochrome P450 family 2 subfamily D member 6 (gene/pseudogene))
- RORC (RAR related orphan receptor C): Potency 37578.0 nM
- CYP3A4 (cytochrome P450 family 3 subfamily A member 4)
- CYP1A2 (cytochrome P450 family 1 subfamily A member 2)
- CYP2C19 (cytochrome P450 family 2 subfamily C member 19)
- CYP2C9 (cytochrome P450 family 2 subfamily C member 9)
- NFE2L2 (NFE2 like bZIP transcription factor 2): Potency 42163.2 nM
